RMH
Caenorhabditis elegans, WormBase anatomy annotations

Neuron class of two motoneurons which innervate muscles in the head via NMJs in the nerve ring.

Identifier: WBbt:0006843
Parent terms: is a nerve ring neuron; is a head motor neuron
Child terms with annotated genes: RMHR (30); RMHL (223)

Genes expressed here: enriched, WBPaper00061651 (59):
sulp-1, nssp-56, F44E5.4, nssp-18, lgc-57, AH9.6, ubql-1, K10C9.1, nlp-50, F02A9.7, egl-3, F59A7.5, cab-1, nssp-77, F46A8.13, lntl-1, F55C12.4, sto-5, dma-1, cepr-104.2, R12G8.1, ZK909.6, hsp-70, cho-1, C01G5.25,
F32B4.5, glr-5, npr-18, snet-1, aat-1, pdf-1, nssp-32, nlp-21, F44E5.5, hsp-16.11, B0280.2, F59A7.14, ins-18, hsp-16.41, clip-1, Y41C4A.17, unc-42, hsp-16.2, unc-55, W02C12.2, flp-32, sem-2, sbt-1, aip-1, pgal-1,
kcnl-2, nssp-41, C14A11.5, tent-5, nssp-19, egl-21, lron-5, flp-21, nlp-64

Further genes annotated to more specific terms (187):
C16B8.4, zmp-6, D1014.13, molo-1, rnp-9, F32H5.4, npr-17, sox-3, T08G11.3, maf-1, zfh-2, F14D7.4, D1014.2, cal-7, pde-3, F36G3.1, ceh-38, ceh-89, kqt-3, F22B7.1, lin-41, F07A5.4, ZK813.4, gogo-1, hot-3,
AH9.4, gnrr-5, F27C1.11, dop-4, T28A11.17, glb-21, F32D8.15, B0207.7, unc-47, T21C9.11, lron-13, ceh-74, F20D6.8, srsy-2, R01E6.7, aqp-4, teg-4, flp-4, M03F8.6, ceh-39, kcnl-3, T03G11.10, K06A4.2, srd-39, nstp-1,
kcnl-1, frpr-15, lgc-54, F47B10.8, C35E7.11, srsx-16, neto-1, npr-4, F56A11.4, egl-13, sfxn-1.1, oct-2, ceh-32, ceh-30, C39B5.5, H14E04.3, K06B4.4, unc-17, F57B1.5, T05C12.11, C25H3.15, ZC266.1, F54B11.11, gpa-14, madd-4,
npr-8, ugt-57, glr-2, sprr-1, glb-30, T01B10.5, dmsr-3, ser-1, nssp-33, nlp-101, dmsr-7, F49E10.4, hpo-34, frpr-9, acr-11, F35C5.3, mec-10, sol-2, nssp-66, T05E7.4, gap-1, die-1, ceh-41, npr-37, mgl-1,
mpz-1, C34B4.3, nssp-80, W01A11.7, lgc-10, ceh-21, F57H12.5, sru-26, F59A6.2, T15B7.1, dop-6, T05H10.8, R105.1, egl-36, best-23, Y22D7AL.16, lyst-1, ilys-4, lgc-53, lurp-1, tkr-1, Y38H6A.5, C26C6.4, C04C3.6, cpt-5,
F02A9.1, ZK265.7, ceh-100, W04G3.13, nssp-73, ugt-50, lim-4, F54F12.2, F46B6.2, ceh-88, cyp-23A1, C39D10.11, C54E10.3, R11F4.2, sep-1, Y54G2A.16, pxn-2, nlp-47, C23H3.9, npr-25, unc-77, amt-3, elo-4, ins-17, daf-38,
nmur-1, D1081.4, mgl-2, Y18H1A.18, twk-47, zig-5, ttx-1, fmi-1, lgc-56, shw-1, ubc-17, cfz-2, F35C5.4, ser-3, glb-29, Y43F8B.11, C15C8.5, C55B6.5, ceh-48, nhr-71, skr-21, ceh-44, zag-1, C54E10.7, nssp-72,
acbp-7, Y22D7AR.3, ceh-82, qui-1, ten-1, F07H5.7, ceh-58, iglr-3, 2L52.1, fkh-10, C32F10.4, sto-6
